RAG1 (recombination activating 1)
Homo sapiens, ChIP-Atlas target genes

Method: ChIP-seq peaks within 1 kb of the transcription start site, averaged over public experiments; at most 1,000 genes are listed

Genes ranked by mean peak score (1000):
NHEJ1, CDIPT, SPATA17, GPATCH2, ANAPC7, TTI2, FARSB, PREPL, CAMKMT, BLCAP, SFSWAP, GOLGA3, RPS26, FBXO8, CEP44, TMED10, UFD1, CDC45, ZNF335, RAD51AP1, FERRY3, PRPSAP1, PFDN4, ZDHHC5, MOCS3,
DPM1, BRPF1, PIK3R2, PES1, COQ7, MRPS11, MRPL46, FLCN, TM9SF4, RPL19, GDF5, CEP250, RBBP5, KIF20A, BRD8, SEC61B, ALG2, MTRNR2L2, ZNF408, ARHGAP1, RNF121, LOC100133315, FAM227A, CBY1, YJU2,
LSG1, AP3M1, ADK, SH3BP5L, SCYL3, EIF2S1, ATP6V1D, SETD1A, UFSP2, RAB4B, ZSCAN5A, RPS27A, CLHC1, PHRF1, TMED1, TARDBP, NDUFB3, HYCC2, COX7A2L, PPP1R13L, POLR1G, UBE3B, SUPV3L1, HARBI1, ATG13,
EIF3B, PSMC3, RAB28, CACTIN, TMEM80, DEAF1, RPL32, PSMC5, FTSJ3, NUCKS1, COIL, WDR83OS, WDR83, AP1G1, SIRT4, BORCS7, IFT70B, SEC16A, C9orf163, UCHL3, COMMD6, BAG6, MTBP, MRPL13, GOSR2,
EFTUD2, DNAAF19, ARL1, DOHH, PHF5A, ACO2, DAZAP2, NUDT5, CDC123, USP48, POLDIP3, ZBTB3, KHDC4, CHMP3, SUPT6H, SDF2, EXOSC5, BCKDHA, RAVER1, DNAJB12, C19orf48P, CLPTM1, RBM8A, KDM8, SLC35B1,
HEXIM1, RIOK2, PPP5D1P, NVL, CALM3, UBB, TIMM22, HIRIP3, MTRNR2L8, PPP2R5C, TMEM259, DHPS, PRKCI, PNO1, EMC4, DYNC2I2, UQCRC2, UPF2, CSNK2A1, CCDC107, TSLIG2, TNPO3, PMF1-BGLAP, PMF1, CCT5,
ATPSCKMT, SESN1, CPEB4, CEP57L1, TSLIG1, RBBP4, CMSS1, FCSK, SREK1IP1, CWC27, OSGEP, NOP16, HIGD2A, APEX1, RMDN3, USP16, GSTA4, UBE2S, MLST8, CIC, MRPL48, SF3B4, MLEC, MED16, DPAGT1,
TXNDC17, SMC3, KIAA0753, MED26, KDM3A, SF3B1, GET3, SVBP, ERMAP, TNRC6B, ZW10, PLEKHG1, KCTD9, CDCA2, ARMC8, POLR3F, DZANK1, STAM, TIMM21, FBXO15, TRMT112, PRDX5, WDR5B, CCDC59, PI4KB,
HSPA9, TAF6, GPR19, CNPY4, TMEM109, INTS3, CCDC124, NUDCD3, CBLL1, ZNF79, VIPAS39, AHSA1, LMAN2, DCTN1, ING4, SGF29, MPDU1, LOC100996842, DCAF8, BRAT1, CSDE1, HDAC4, ATG101, SMARCE1, KNL1,
FAM53C, CDC25C, ZRANB2, MGRN1, IPO13, ZNF524, UBAP2, FIZ1, UBE2I, MEIG1, SLC39A7, RXRB, SRP9, FRAT1, MED20, LYRM2, BYSL, IFT70A, IFT22, EED, AXDND1, DNAJA3, PIH1D2, NKAPD1, CDC5L,
OXSR1, TIMM9, PSMB5, KIAA0586, ZNF343, BUB1, TNKS2, IFT52, PIP4P1, HNRNPA1, CBX5, NRDE2, NAA50, ATP6V1A, TADA3, RNPC3, ARPC4-TTLL3, ARPC4, UROS, ARK2N, BCCIP, NR2C2, DGLUCY, UFM1, SRCAP,
SPATA2, LOC730183, ABCF1, ITSN1, CRYZL1, ANAPC15, DNAJB4, SDHAF2, CPSF7, DMAC2, UBQLN1, TOMM40, TMEM260, MIS12, DERL2, RABGGTA, OSTC, PROSER3, CDK5RAP2, YARS2, WARS2, SH2B1, PGM2L1, SDCBP2, MRPS7,
GGA3, PPIL1, ZNF613, SERF2, ELL3, BZW2, ANKMY2, ADO, XPNPEP3, ST13, MICU1, ZNF511, ZMAT5, UQCR10, TUBGCP2, TRUB2, STK35, COQ4, CSTF2T, SEC11C, RAB3GAP1, TMEM138, CYB561A3, SPAG7, RNPS1,
MCRS1, ASCC1, ANAPC16, NRDC, MPC2, LAMP1, DCAF6, IDH3B, COPS5, CCNI, TIMM13, MMADHC, ASAH1, TMBIM6, RHBDD3, EWSR1, RPL22, PPM1B, NPM1, CACYBP, RBL1, LUC7L, CDK19, RBM25, PSMA4,
PLAA, IFT74, DDX11, ZNF788P, OGFOD2, ATG4C, SKP1, COPB1, TAF15, DOCK8, PPP1R37, SELENOF, PCIF1, HS2ST1, SNRPD1, AP5Z1, WDR12, CARF, FBXW11, YEATS4, TRIM23, TRAPPC13, SHLD3, COXFA4, ZFP28,
MRPL54, GNB2, APBA3, PTRHD1, CENPO, KLHDC2, WDR89, GABPB2, C2CD2, TMEM91, THAP11, B9D2, SNRPC, RABL3, GTF2E1, ETF1, TRMT10A, MTTP, ZNF383, NELFA, COPS3, TTC23, LRRC28, GMEB1, CTDSPL2,
ZNF133, NUDT13, KANSL2, ZC3H6, SEC23B, GTF3C5, ZNF181, DHRS7B, SRSF6, INTS7, DTL, EFCAB13, VCPKMT, SLMAP, WASHC4, PSMD1, PAK1IP1, C6orf52, SMG9, PAN2, EIF4B, PRDM10, PRDX3, PLK4, BZW1,
YWHAE, ZFP1, TTC31, CCDC142, UTP18, MBTD1, ING3, UQCC2, KDM5C, CDK8, SAE1, PEAK1, IPO9, HMG20A, TPGS1, RAB11B, UFC1, IFIT1, ERCC6L2, TMEM38A, SMIM7, CNOT1, ALKBH5, PRORP, PPP2R3C,
MRPL1, FANCC, MRPS28, MYL12A, DDX50, WASF1, TAF13, SUPT7L, SLC4A1AP, NARF, GAR1, EIF4A2, CDC40, TBC1D14, PCBP2, FBXL19, ARID4A, WAC, THOC6, STRADA, HCFC1R1, RBX1, MOSPD3, CALM2, NOL11,
PRMT1, GART, HEXIM2, GTF3C4, DDX31, VPS26C, LSM1, BAG4, THUMPD1, LRP6, POLE3, FANCD2, C9orf43, ALDH4A1, PDAP1, BUD31, SWSAP1, NAA38, CYB5D1, FUBP1, OXA1L, MED6, SLX4IP, SDCCAG8, DIP2A,
DDX17, CEP170, SMPD4, QSOX1, MZT2B, ZNF263, PRRC2B, NCAPD2, MRPL51, THADA, SLC35A5, SEPTIN2, HDLBP, EMSY, ATG3, ZNF302, PNISR, C16orf95, S100A13, NUP205, CHTOP, C12orf57, SUPT16H, STMN1, SEC24C,
PIGBOS1, PIGB, CARD8, NR6A1, TXN2, TIAL1, TBC1D17, MED7, METTL13, AKT1S1, SMG7, PTPRCAP, HSPA1B, PTCD3, POLR1A, NRL, HACD2, DCAF11, ZNF699, XRCC6, DESI1, SUCLG1, SRP54, ZNF480, RPN2,
MROH8, POLE4, SRD5A1, BLOC1S1, TMX1, SIVA1, TMEM209, SELENOW, SAP18, RRP1, GABARAP, CWC22, UQCRH, RSL24D1, LRRC41, IBA57, TCF25, SDHD, RPL7, RDH10, POLR2J2, ZNF830, RPL23, CCT6B, LBR,
TCP11L2, SUGT1, ITFG2, FAM76B, CLASP1, CEP57, OPA3, CHD8, PRCC, GTF2H3, EIF2B1, ZDHHC6, VTI1A, PCGF1, HDAC5, NRBP1, MCAT, IFIT3, ABLIM1, PSMC3IP, ISY1-RAB43, ISY1, CYP51A1, PSMC6, LOC112694756,
ZNF207, USO1, RTTN, ZNF768, SETDB1, ZNF738, ZNF460, TIGD5, STAM2, GTF2IRD2B, EEF1D, RUVBL1, EEFSEC, MRFAP1, SAC3D1, NEMF, USP8, UBP1, TAP1, PSMB9, GABPA, ATP5PF, WHR1, SENP8, SARNP,
PICK1, ORMDL2, MYO9A, MORF4L1, DXO, B2M, KAT7, HECTD2, INTS4, ZGRF1, LARP7, SARS2, MRPS12, MED28, LYRM4, IFIT2, HPS5, GTF2H1, FARS2, FAF2, CCDC28A, ZNF219, RFX5, CNIH1, CHMP7,
ACTL6A, TMUB2, ARAP1, SEPHS1, MAP3K7, CD164, ATP5MG, ZBED4, ZDHHC7, NICN1, ASH2L, TTC8, MRPL2, KLC4, SPRYD4, OR6P1, HNRNPC, ZNF675, ZNF254, ZNF213, SOX6, PLPBP, C11orf58, STRIP1, TTC32,
CDC37L1, SLC35A1, SFR1, NSUN3, DHFR2, ZNF708, THAP1, POU2F1, NDE1, MARF1, ZNF688, TIA1, GNAI3, FBRS, USF1, SF1, SMC2, LUC7L2, FMC1-LUC7L2, FMC1, GTPBP8, ERAL1, DYNC1LI2, DRAM2, CEPT1,
ZNF546, SUGCT, SEC63, MTCH2, MPLKIP, MCM5, TAF7, SLC25A25, NBN, NAIF1, ZNF333, XRCC5, RSRP1, NHLRC2, DCLRE1A, CDC14A, GORAB, FBXL18, DRC8, VPS52, RPS18, MRPL42, SUCO, FBXL12, ZNF583,
RPS5, OSGEPL1, MGST3, CWC25, TFPT, RPL21, PRPF31, NCOA5, ANO6, RAB35, CNTROB, NSRP1, ZNF407, SNX16, SH3BGR, POLQ, LCA5L, TLR6, FOS, ESRRA, ZBTB4, TSACC, PRPF38A, POLR2A, ORC1,
HSPA5, EIF2AK4, CCT3, ZNF846, ZNF570, ZNF569, TTI1, SFXN5, RPRD1B, RAD54L, POLG2, RFWD3, NSUN4, NOL12, INO80C, RPL35A, DRC9, BTN3A3, AMACR, FNBP4, DDX42, CCDC47, SAMD9, RBM23, GPANK1,
CSNK2B, BANP, TMBIM4, HSPA13, GRWD1, WASF2, INAFM1, ZNF260, TRMT61B, PUS10, PEX13, PELP1, SRSF1, NFATC4, KDM2A, TOB1, DYNC1I2, TRIP12, NOP58, NDUFS7, FBXO36, C2CD5, ATP5F1B, SRSF4, POLR2J3,
MAOA, RGL2, MCM3, TEN1, SEPHS2, C1orf174, ACOX1, SLC39A9, RPL36AL, MGAT2, METTL16, KMO, ERH, CBFB, PPP2R3B, CDKAL1, PPP1R11, DGKZ, AP3S1, TPRA1, RNH1, NME7, MCM2, GGCX, CAND1,
BLZF1, ZNF700, TRA2B, SLC25A44, RNF20, PANK3, MBLAC1, DDT, CDC73, ZNF574, SHC1, GMNN, DEPDC5, CKS1B, WDR62, THAP8, DNTTIP2, PAF1, NUDT15, ELP5, CTDNEP1, AAAS, WDR81, SMARCB1, RBM14-RBM4,
RBM14, LSM5, HSPH1, C14orf119, AFTPH, ACIN1, SNUPN, PRKDC, MCM4, THAP4, RPL6, PIMREG, PHF12, DTWD2, ATG4B, UBE2T, HADHB, HADHA, ZCCHC17, SNRNP40, BRWD1, BROX, AIDA, ZNF518A, SUDS3,
SECISBP2, DDX19A, ANKHD1-EIF4EBP3, ANKHD1, AIFM1, ZNF43, FBXO33, TTC9C, SUPT5H, NDUFS4, HNRNPUL2, DCTN6, SNRPA, POLR2J, CALCOCO1, ACTMAP, TRIP4, PUM3, DBF4B, DEMA1, ZNF565, ZNF146, TBCK, ELOB, COX8A,
AIMP1, RBM3, MED11, ODAD1, TIMELESS, STK11IP, PLEKHG4B, NUP214, AARS2, TRIP11, TINF2, MCM9, TECR, RPS27, RAF1, PTPRA, PPP1CA, NPY, GEMIN2, DNAJB1, CSE1L, UBXN8, TOMM6, MTMR4, MARS2,
TM9SF1, PTPA, PPAT, PAICS, CRAT, TSNAX, RNASEK, MAT2A, FEM1A, SAR1A, NUP85, NFYC, MTRF1, ERGIC2, STK32C, LRRC27, MATCAP1, ZNF414, PRPF8, MPHOSPH10, MLF2, MCEE, SLC30A6, PTDSS1, MTERF3,
DDX6, ACTR1B, WBP1L, POLR1H, COPS4, ZMYM6, TMEM258, MGAT1, FEN1, USP1, RPL39L, NTPCR, MTHFD2, ZNF22, SPTY2D1, KDM4A, IWS1, IFI35, UBE2M, HNRNPU, CUL5, ARMC5, YPEL1, SENP7, PHPT1,
GANAB, MFSD8, CSNK1A1, BTN2A1, ABHD18, SLC7A11, HYAL2, U2AF2, POLD3, TELO2, SERINC1, RNF6, PKIB, NDUFA9, CMTR1, AKAP3, TFB1M, BTN3A2, ZWILCH, ZNF253, ST7L, RPL4, RBM22, RAB11A, PSD
